Gene list: Dermatan Sulfate Proteoglycan Metabolic Process (GO:0050655)
Species: Homo sapiens
Database: Enrichr library GO Biological Process 2026
Set type: genes annotated to a Gene Ontology biological process
Resource: http://www.geneontology.org/

Genes (11):
- B3GALT6 (beta-1,3-galactosyltransferase 6)
- B3GAT3 (beta-1,3-glucuronyltransferase 3)
- CHST12 (carbohydrate sulfotransferase 12)
- CHST14 (carbohydrate sulfotransferase 14)
- CHST15 (carbohydrate sulfotransferase 15)
- CSGALNACT1 (chondroitin sulfate N-acetylgalactosaminyltransferase 1)
- CSGALNACT2 (chondroitin sulfate N-acetylgalactosaminyltransferase 2)
- DSE (dermatan sulfate epimerase)
- DSEL (dermatan sulfate epimerase like)
- IDUA (alpha-L-iduronidase)
- UST (uronyl 2-sulfotransferase)
